Organism: Homo sapiens
Source: Probes & Drugs

Targets (5):
- HRH1 (histamine receptor H1): biochemical pActivity 7.72
- HTR2B (5-hydroxytryptamine receptor 2B): biochemical pActivity 5.79
- MMP13 (matrix metallopeptidase 13): biochemical pActivity 7.41
- SIGMAR1 (sigma receptor chaperone 1): biochemical pActivity 6.58
- SLC6A4 (solute carrier family 6 member 4): biochemical pActivity 6.08

Compound: T_26f
